Disease: Myoclonus
Species: Homo sapiens
Database: Rat Genome Database disease ontology annotations
Description: Involuntary shock-like contractions, irregular in rhythm and amplitude, followed by relaxation, of a muscle or a group of muscles. This condition may be a feature of some CENTRAL NERVOUS SYSTEM DISEASES; (e.g., EPILEPSY, MYOCLONIC). Nocturnal myoclonus is the principal feature of the NOCTURNAL MYOCLONUS SYNDROME. (From Adams et al., Principles of Neurology, 6th ed, pp102-3).
Identifier: DOID:9007722
Synonyms: action myoclonus; eyelid myoclonus; Intention Myoclonus; lower extremity myoclonus; Myoclonic Jerk; Myoclonic Jerking
Parent terms: is a Dyskinesias
Child terms with annotated genes: Opsoclonus-Myoclonus Syndrome (2); Myoclonic Epilepsies (128); Neonatal Intractable Myoclonus (1); Familial Myoclonus (2)
Evidence codes: EXP inferred from experiment; IAGP association of genotype and phenotype

Genes annotated directly (61):
- MT-TH (mitochondrially encoded tRNA histidine): IAGP from ClinVar PMID:31965079
- KCNQ2 (potassium voltage-gated channel subfamily Q member 2): IAGP from ClinVar PMID:25741868
- CHD2 (chromodomain helicase DNA binding protein 2): IAGP from ClinVar PMID:25741868
- SNAP29 (synaptosome associated protein 29): IAGP from ClinVar PMID:15968592
- GNAQ (G protein subunit alpha q): IAGP from ClinVar PMID:23656586
- MRE11 (MRE11 double strand break repair nuclease): IAGP from ClinVar PMID:23080121
- SLC6A1 (solute carrier family 6 member 1): IAGP from ClinVar PMID:25741868
- RAC3 (Rac family small GTPase 3): IAGP from ClinVar PMID:25741868
- HIBCH (3-hydroxyisobutyryl-CoA hydrolase): IAGP from ClinVar PMID:16199547; IAGP from ClinVar PMID:25741868
- KMT2B (lysine methyltransferase 2B): IAGP from ClinVar PMID:32581362
- C19orf12 (chromosome 19 open reading frame 12): IAGP from ClinVar PMID:21981780
- TUBB2A (tubulin beta 2A class IIa): IAGP from ClinVar PMID:25741868
- NUS1 (NUS1 dehydrodolichyl diphosphate synthase subunit): IAGP from ClinVar PMID:25741868
- PNKP (polynucleotide kinase 3'-phosphatase): IAGP from ClinVar PMID:17576681
- STAT1 (signal transducer and activator of transcription 1): IAGP from ClinVar PMID:25741868
- DHDDS (dehydrodolichyl diphosphate synthase subunit): IAGP from ClinVar PMID:25741868
- FRMD5 (FERM domain containing 5): IAGP from ClinVar PMID:25741868
- POLR3A (RNA polymerase III subunit A): IAGP from ClinVar PMID:16199547; IAGP from ClinVar PMID:21855841
- ATM (ATM serine/threonine kinase): IAGP from ClinVar PMID:11889466
- RTN4IP1 (reticulon 4 interacting protein 1): IAGP from ClinVar PMID:28492532
- ADCY5 (adenylate cyclase 5): IAGP from ClinVar PMID:24700542
- GNB1 (G protein subunit beta 1): IAGP from ClinVar PMID:19344873
- SLC25A46 (solute carrier family 25 member 46): IAGP from ClinVar PMID:25741868
- TBC1D24 (TBC1 domain family member 24): IAGP from ClinVar PMID:24033266
- VLDLR (very low density lipoprotein receptor): IAGP from ClinVar PMID:25741868
- ADGRV1 (adhesion G protein-coupled receptor V1): IAGP from ClinVar PMID:25741868
- NEXMIF (neurite extension and migration factor): IAGP from ClinVar; IAGP from ClinVar PMID:23615299
- ASAH1 (N-acylsphingosine amidohydrolase 1): IAGP from ClinVar PMID:25741868
- NSD2 (nuclear receptor binding SET domain protein 2): IAGP from ClinVar PMID:25741868
- TNXB (tenascin XB): IAGP from ClinVar PMID:25741868
- ATP1A3 (ATPase Na+/K+ transporting subunit alpha 3): IAGP from ClinVar PMID:25741868
- MED12 (mediator complex subunit 12): IAGP from ClinVar PMID:25741868
- CFTR (CF transmembrane conductance regulator): IAGP from ClinVar PMID:11186891
- CACNA1A (calcium voltage-gated channel subunit alpha1 A): IAGP from ClinVar PMID:10024348
- DRD2 (dopamine receptor D2): IAGP from ClinVar PMID:25741868
- RNU12 (RNA, U12 small nuclear): IAGP from ClinVar PMID:25741868
- CTSA (cathepsin A): IAGP from ClinVar PMID:25741868
- SCN8A (sodium voltage-gated channel alpha subunit 8): IAGP from ClinVar PMID:25741868
- CNKSR2 (connector enhancer of kinase suppressor of Ras 2): IAGP from ClinVar PMID:25741868
- ADSL (adenylosuccinate lyase): IAGP from ClinVar PMID:12368987
- RNASEH2A (ribonuclease H2 subunit A): IAGP from ClinVar PMID:17846997
- PURA (purine rich element binding protein A): IAGP from ClinVar PMID:25741868
- RYR2 (ryanodine receptor 2): IAGP from ClinVar PMID:25741868
- VARS2 (valyl-tRNA synthetase 2, mitochondrial): IAGP from ClinVar PMID:12345; IAGP from ClinVar PMID:25741868
- POLG (DNA polymerase gamma, catalytic subunit): IAGP from ClinVar PMID:11431686
- AP4M1 (adaptor related protein complex 4 subunit mu 1): IAGP from ClinVar PMID:17576681
- PLA2G6 (phospholipase A2 group VI): IAGP from ClinVar PMID:18799783
- NDUFV1 (NADH:ubiquinone oxidoreductase core subunit V1): IAGP from ClinVar PMID:23631824
- MBOAT7 (membrane bound acylglycerophosphatidylinositol O-acyltransferase MBOAT7): IAGP from ClinVar PMID:25741868
- GFER (growth factor, augmenter of liver regeneration): IAGP from ClinVar PMID:25741868
- TANGO2 (transport and golgi organization 2 homolog): IAGP from ClinVar PMID:26805781
- KCNC1 (potassium voltage-gated channel subfamily C member 1): IAGP from ClinVar PMID:25401298
- SPOP (speckle type BTB/POZ protein): IAGP from ClinVar PMID:25741868
- GRIA3 (glutamate ionotropic receptor AMPA type subunit 3): IAGP from ClinVar PMID:20716669
- KCND1 (potassium voltage-gated channel subfamily D member 1): IAGP from ClinVar PMID:25741868
- ERCC4 (ERCC excision repair 4, endonuclease catalytic subunit): IAGP from ClinVar PMID:20221251
- WWOX (WW domain containing oxidoreductase): IAGP from ClinVar PMID:25741868
- KCND3 (potassium voltage-gated channel subfamily D member 3): IAGP from ClinVar PMID:25741868
- ALG1 (ALG1 chitobiosyldiphosphodolichol beta-mannosyltransferase): IAGP from ClinVar PMID:25741868
- MECP2 (methyl-CpG binding protein 2): EXP from CTD PMID:19559301; IAGP from ClinVar PMID:12081720
- GRIN2A (glutamate ionotropic receptor NMDA type subunit 2A): IAGP from ClinVar PMID:25741868

Genes annotated directly: IAGP from ClinVar (9):
- AFF2 (ALF transcription elongation factor 2)
- AFG3L2 (AFG3 like matrix AAA peptidase subunit 2)
- ANK2 (ankyrin 2)
- DDX3X (DEAD-box helicase 3 X-linked)
- NHLRC1 (NHL repeat containing E3 ubiquitin protein ligase 1)
- SCN2A (sodium voltage-gated channel alpha subunit 2)
- SEMA6B (semaphorin 6B)
- SMARCE1 (SWI/SNF related BAF chromatin remodeling complex subunit E1)
- SYT1 (synaptotagmin 1)

Further genes annotated to more specific terms (113):
ATN1, PRICKLE2, EPM2A-DT, POLGARF, SCN1A, EFHC1, MT-TP, PMP22, SACS, SERPINI1, CACNA1G, JRK, MYT1L, MT-TK, SLC25A22, FOXP1, FMR1, KCND2, SERPINB7, MT-TI, CDH1, CSTB, MED29, JMJD1C, DIRAS1,
SCN3A, SNX27, BRD2, RAPGEF2, RBFOX1, TSC1, ABCA2, LOC130009913, MARCHF6, CAPRIN1, MT-TF, CACNA1B, CILK1, KIT, MT-TS2, TWNK, ACTB, NEU1, GOSR2, KCTD7, PRDM8, CHRNA2, CLN5, CLN3, HCN1,
PRKD1, SETD2, CACNB4, SETD1B, SLC7A6OS, TNRC6A, SCN1A-AS1, KCNH8, LRRC37A2, MT-TL1, IL1A, CERS1, NKX2-5, GJB1, PRICKLE2-AS1, SCN9A, NPRL3, CNTN2, NOL3, STXBP1, CLN6, IL1B, CLCN2, KIF5A, DNAJC5,
HNRNPU, MED27, SCARB2, PPP2R5D, LOC129997381, EPM2A, CIC, JMJD1C-AS1, PRNP, MOCS2, KARS1, LMNB2, SCNN1B, IQSEC2, CARS2, GABRA1, FBN2, MC4R, LIMK1, STARD7, CHRNA7, LOC126862578, MT-CYB, YEATS2, SRGAP2,
SCN1B, PRICKLE1, OPTN, MT-ND6, MT-TS1, DNM1, TPP1, POMC, SF1, ADRA2B, MED11, MT-TR, SAMD12
